# Carcinoma of extrahepatic bile duct

Organism: Homo sapiens
Source: DisGeNET, all sources
Class: Neoplastic Process

Score below 0.1, mostly text-mined (35):
TP53, PIK3CA, AKT1, ALB, APC, CCND1, CDKN1B, ERCC1, F2RL1, HK2, HLA-DOA, SMAD4, MGMT, MKI67, MLH1, MMP9, MSH2, MUC1, MUC2, MUC4, PTEN, PTGS2, SOX9, ST14, TGFB1,
TP73, PROM1, CD163, NHERF1, MSLN, CIB1, CD274, MIB1, PDGFD, ARHGAP24

UMLS: C0238019
